manganese ion transport
Macaca mulatta, Gene Ontology annotations

The directed movement of manganese (Mn) ions into, out of or within a cell, or between cells, by means of some agent such as a transporter or pore.

Identifier: GO:0006828
Parent terms: is a transition metal ion transport
Child terms with annotated genes: manganese ion transmembrane transport (8)
Aspect: biological process
Evidence codes: IBA biological aspect of ancestor; IEA electronic annotation

Genes annotated directly (7):
- ATP2C1 (ATPase secretory pathway Ca2+ transporting 1): involved in, IBA
- ATP2C2 (ATPase secretory pathway Ca2+ transporting 2): involved in, IBA
- SLC11A1 (solute carrier family 11 member 1): involved in, IBA; IEA
- SLC11A2 (solute carrier family 11 member 2): involved in, IEA; IBA
- SLC30A10 (solute carrier family 30 member 10): involved in, IBA; IEA
- SLC41A2 (solute carrier family 41 member 2): involved in, IEA
- TMEM165 (transmembrane protein 165): involved in, IEA

Further genes annotated to more specific terms (2):
- SLC39A8 (solute carrier family 39 member 8)
- SLC39A14 (solute carrier family 39 member 14)
